microRNA set: RP11-540O11.1
Species: Homo sapiens
Database: miEAA, NPInter mature

microRNAs (13):
hsa-miR-103a-2-5p hsa-miR-130a-3p hsa-miR-15b-5p hsa-miR-16-1-3p hsa-miR-195-3p hsa-miR-216a-3p hsa-miR-23a-3p hsa-miR-23b-3p hsa-miR-23c hsa-miR-424-5p hsa-miR-497-3p hsa-miR-503-3p hsa-miR-582-3p
